regulation of extracellular matrix organization
Mus musculus, Gene Ontology annotations

Any process that modulates the frequency, rate or extent of extracellular matrix organization.

Identifier: GO:1903053
Synonyms: regulation of extracellular matrix organisation
Parent terms: is a regulation of cellular component organization
Regulates: regulates extracellular matrix organization
Child terms with annotated genes: regulation of extracellular matrix constituent secretion (10); regulation of extracellular matrix disassembly (23); regulation of basement membrane organization (6); regulation of extracellular matrix assembly (17); negative regulation of extracellular matrix organization (15); positive regulation of extracellular matrix organization (34); regulation of collagen fibril organization (8)
Aspect: biological process
Evidence codes: IBA biological aspect of ancestor; IEA electronic annotation; IGI genetic interaction; IMP mutant phenotype; ISO sequence orthology; ISS sequence or structural similarity

Genes annotated directly (13):
- Abl1 (Abl proto-oncogene 1, non-receptor tyrosine kinase): acts upstream of or within, IGI with Abl2 (occurs in cerebellum) PMID:20980600 | involved in, IEA
- Abl2 (ABL proto-oncogene 2, non-receptor tyrosine kinase): acts upstream of or within, IGI with Abl1 (occurs in cerebellum) PMID:20980600 | involved in, IEA
- Angptl7 (angiopoietin-like 7): involved in, ISS; IBA; IEA; ISO
- Axin2 (axin 2): involved in, IMP (part of mitral valve morphogenesis; part of aortic valve morphogenesis) PMID:28069701
- Itgb3 (integrin beta 3): acts upstream of or within, IMP PMID:22984613
- Lemd3 (LEM domain containing 3): acts upstream of or within, IMP (happens during blood vessel endothelial cell migration involved in intussusceptive angiogenesis) PMID:16943282
- Lrp1 (low density lipoprotein receptor-related protein 1): acts upstream of, ISO
- Prdm5 (PR domain containing 5): involved in, IEA; ISO
- Reck (reversion-inducing-cysteine-rich protein with kazal motifs): involved in, IEA; ISO
- Slc2a10 (solute carrier family 2 (facilitated glucose transporter), member 10): acts upstream of or within, ISO
- Tcf15 (transcription factor 15): acts upstream of or within, IMP (regulates extracellular matrix organization) PMID:24038871
- Tgfb2 (transforming growth factor, beta 2): acts upstream of or within, IMP (occurs in heart valve) PMID:21780244
- Zfp469 (zinc finger protein 469): involved in, ISO

Further genes annotated to more specific terms (59):
Adtrp, Aebp1, Agt, Antxr1, Bmp2, Carmil2, Cflar, Chadl, Clasp1, Clasp2, Col6a1, Colgalt1, Cpb2, Cst3, Cttn, Ddr1, Ddr2, Dpp4, Efemp2, Emilin1, Ets1, Fap, Fgfr4, Fscn1, Gdpd2,
Has2, Ier3ip1, Il6, Lama1, Lama2, Lamb1, Lamb2, Lamc1, Mad2l2, Meltf, Ndrg4, Nid1, Notch1, Pdpn, Plau, Plaur, Popdc1, Pparg, Rb1, Rgcc, Ric1, Sema5a, Smad3, Smad4, Sox9,
Stat3, Tgfb1, Tgfbr1, Tgfbr3, Tie1, Timp3, Tnfrsf1a, Tnfrsf1b, Tnxb
